Gene set: TG(20:3n6/20:3(5Z,8Z,11Z)/20:4(8Z,11Z,14Z,17Z))
Species: Homo sapiens
Database: Harmonizome dataset HMDB Metabolites of Enzymes
Link: http://www.hmdb.ca/metabolites/HMDB53804
Set type: metabolite
Association: protein-metabolite associations by manual literature curation
Measurement: association by literature curation

Genes (34):
APOA5, MOGAT1, LIPE, LIPA, LIPG, PNPLA3, LIPC, SLC27A1, P4HB, PNLIP, PNPLA4, CEL, LIPF, PLB1, PNLIPRP2, APOA1, DGAT2, MOGAT3, CES1, APOE, CD36, CPT1B, APOB, CPT2, MOGAT2,
LPL, APOA4, PNLIPRP1, MGLL, DGAT1, MTTP, CPT1A, APOC3, CETP
